Disease: duodenal ulcer
Species: Rattus norvegicus
Database: Alliance of Genome Resources disease annotations
Description: A PEPTIC ULCER located in the DUODENUM.
Identifier: DOID:1724
Synonyms: Curling's ulcer; Curling's ulcers; Curling ulcer; duodenal ulcers; stress ulcer
Parent terms: is a peptic ulcer disease
Evidence codes: IDA direct assay; IEA electronic annotation; IEP expression pattern; IMP mutant phenotype

Associated genes (7):
- Aco1 (aconitase 1): implicated, IDA PMID:19342511
- Cftr (CF transmembrane conductance regulator): implicated, IDA PMID:15905414
- Il27 (interleukin 27): marker via orthology, IEA based on IL27 (Hsa)
- Slc11a2 (solute carrier family 11 member 2): marker, IEP PMID:19342511
- Stat3 (signal transducer and activator of transcription 3): implicated, IMP PMID:24385009
- Tfrc (transferrin receptor): marker, IEP PMID:19342511
- Vegfa (vascular endothelial growth factor A): marker, IEP PMID:18622701
